CHST6
Homo sapiens, Harmonizome dataset Pathway Commons Protein-Protein Interactions

carbohydrate (N-acetylglucosamine 6-O) sulfotransferase 6. The protein encoded by this gene is an enzyme that catalyzes the transfer of a sulfate group to the GlcNAc residues of keratan. Keratan sulfate helps maintain corneal transparency. Defects in this gene are a cause of macular corneal dystrophy (MCD). [provided by RefSeq, Jan 2010] (NCBI Entrez Gene Database, 4166)

Link: http://www.ncbi.nlm.nih.gov/gene/4166
Set type: interacting protein
Association: protein-protein associations from low-throughput or high-throughput protein-protein interaction data
Measurement: association by data aggregation

Genes (7):
- ACAN (aggrecan)
- FMOD (fibromodulin)
- KERA (keratocan)
- LUM (lumican)
- OGN (osteoglycin)
- OMD (osteomodulin)
- PRELP (proline and arginine rich end leucine rich repeat protein)
